Cell type: Natural killer cell, Undefined, Undefined
Species: Homo sapiens
Database: CellMarker 2.0
Cell Ontology: CL:0000623
Papers: Microfluidics-assisted multiplexed biomarker detection for in situ mapping of immune cells in tumor sections. Microsystems & nanoengineering 2019 (PMID 31700674) | Leveraging Public Single-Cell and Bulk Transcriptomic Datasets to Delineate MAIT Cell Roles and Phenotypic Characteristics in Human Malignancies. Frontiers in immunology 2020 (PMID 32849590) | Exosome-based immunotherapy: a promising approach for cancer treatment. Molecular cancer 2020 (PMID 33183286)
Tissue: Undefined
Condition: Undefined

Marker genes (12):
- CD160 (CD160 molecule): experiment (PMID 32849590)
- CD244 (CD244 molecule): experiment (PMID 32849590)
- CD40LG (CD40 ligand): reported as CD40L; review (PMID 33183286)
- granzymes: review (PMID 33183286)
- IL2RB (interleukin 2 receptor subunit beta): experiment (PMID 32849590)
- KLRD1 (killer cell lectin like receptor D1): reported as CD94; experiment (PMID 32849590); review (PMID 33183286)
- KLRF1 (killer cell lectin like receptor F1): experiment (PMID 32849590)
- KLRK1 (killer cell lectin like receptor K1): reported as NKG2D; review (PMID 33183286)
- NCAM1 (neural cell adhesion molecule 1): reported as CD56; experiment (PMID 31700674); review (PMID 33183286)
- perforin: review (PMID 33183286)
- PRF1 (perforin 1): experiment (PMID 32849590)
- XCL2 (X-C motif chemokine ligand 2): experiment (PMID 32849590)
